Disease: pheochromocytoma/paraganglioma syndrome 6
Species: Homo sapiens
Database: Alliance of Genome Resources disease annotations
Description: A paraganglioma characterized by the development of neuroendocrine neoplasms, known as paragangliomas that has material_basis_in heterozygous mutation in the SLC25A11 gene on chromosome 17p13.
Identifier: DOID:0061221
Synonyms: Paragangliomas 6; PGL6; PPGL6; SLC25A11-RELATED CONDITION
Parent terms: is a Hereditary Paraganglioma-Pheochromocytoma Syndromes
Evidence codes: IAGP association of genotype and phenotype

Associated genes (1):
- SLC25A11 (solute carrier family 25 member 11): implicated, IAGP
